autosomal recessive nonsyndromic deafness 22
Xenopus laevis, Alliance of Genome Resources disease annotations

An autosomal recessive nonsyndromic deafness that is characterized by prelingual onset with severe to profound, stable hearing loss and has material basis in mutation in the OTOA gene on chromosome 16p12.

Identifier: DOID:0110480
Synonyms: autosomal recessive deafness 22; autosomal recessive nonsyndromic hearing loss 22; DFNB22; OTOA-related condition; OTOA-RELATED DISORDERS
Parent terms: is a autosomal recessive nonsyndromic deafness
Evidence codes: IEA electronic annotation

Associated genes (1):
- otoa.L (otoancorin L homeolog): implicated via orthology, IEA based on OTOA (Hsa)
